# purine-nucleoside phosphorylase activity

Organism: Saccharomyces cerevisiae S288C
Source: Gene Ontology annotations
Aspect: molecular function
Evidence codes: IBA biological aspect of ancestor; IDA direct assay; IEA electronic annotation; IMP mutant phenotype; RCA reviewed computational analysis

Catalysis of the reaction: purine nucleoside + phosphate = purine + alpha-D-ribose 1-phosphate.

Genes annotated directly (1):
- PNP1 (purine-nucleoside phosphorylase): enables, IDA PMID:11466296; IMP PMID:11466296; IEA; IBA; 5 more

Further genes annotated to more specific terms (1):
MEU1

Identifier: GO:0004731
Parent terms: is a pentosyltransferase activity
Child terms with annotated genes: S-methyl-5-thioadenosine phosphorylase activity (1)
